# long-chain fatty acid catabolic process

Organism: Homo sapiens
Source: Gene Ontology annotations
Aspect: biological process
Evidence codes: IBA biological aspect of ancestor; IEA electronic annotation; IGI genetic interaction; IMP mutant phenotype

The chemical reactions and pathways resulting in the breakdown of a long-chain fatty acid. A long-chain fatty acid has an aliphatic tail containing 13 to 22 carbons.

Genes annotated directly (4):
- ACADL (acyl-CoA dehydrogenase long chain): involved in, IEA; IBA
- ABCD1 (ATP binding cassette subfamily D member 1): involved in, IGI with UniProtKB:P34230 PMID:18757502
- ADTRP (androgen dependent TFPI regulating protein): involved in, IMP (has input 9-PAHSA) PMID:27018888; IBA
- AIG1 (androgen induced 1): involved in, IMP (has input 9-PAHSA) PMID:27018888; IBA

Further genes annotated to more specific terms (4):
- CYP4F12 (cytochrome P450 family 4 subfamily F member 12)
- CYP4A11 (cytochrome P450 family 4 subfamily A member 11)
- CYP4F3 (cytochrome P450 family 4 subfamily F member 3)
- CYP4F2 (cytochrome P450 family 4 subfamily F member 2)

Identifier: GO:0042758
Synonyms: long-chain fatty acid breakdown; long-chain fatty acid catabolism; long-chain fatty acid degradation
Parent terms: is a long-chain fatty acid metabolic process; is a fatty acid catabolic process
Child terms with annotated genes: leukotriene B4 catabolic process (4)
